Organism: Homo sapiens
Source: miEAA, NPInter mature

microRNAs (12):
hsa-miR-6835-3p, hsa-miR-138-2-3p, hsa-miR-223-3p, hsa-miR-449a, hsa-miR-744-3p, hsa-miR-299-3p, hsa-miR-449b-3p, hsa-miR-224-5p, hsa-miR-25-3p, hsa-miR-34a-3p, hsa-miR-187-3p, hsa-miR-34c-5p

microRNA set: CHRAC1
